GO term: neuropeptide receptor activity
Species: Drosophila melanogaster
Database: Gene Ontology annotations
Description: Combining with a neuropeptide to initiate a change in cell activity.
Identifier: GO:0008188
Parent terms: is a G protein-coupled peptide receptor activity
Child terms with annotated genes: neuromedin U receptor activity (1); neuropeptide Y receptor activity (6); somatostatin receptor activity (2); tachykinin receptor activity (2); proctolin receptor activity (1); corazonin receptor activity (2); short neuropeptide F receptor activity (1); pyrokinin receptor activity (3); neuropeptide F receptor activity (1)
Aspect: molecular function
Evidence codes: IBA biological aspect of ancestor; IDA direct assay; IEA electronic annotation; IMP mutant phenotype; IPI physical interaction; ISM sequence model

Genes annotated directly (44):
- AkhR (Adipokinetic hormone receptor): enables, ISM PMID:11381038
- AstA-R1 (Allatostatin A receptor 1): enables, ISM PMID:11381038
- AstA-R2 (Allatostatin A receptor 2): enables, ISM PMID:11381038
- AstC-R1 (Allatostatin C receptor 1): enables, ISM PMID:11381038
- AstC-R2 (Allatostatin C receptor 2): enables, ISM PMID:11381038
- CapaR (Capability receptor): enables, IPI with Capa PMID:12177421; IPI with Capa PMID:12459185; IBA; IEA; 1 more
- CCAP-R (Crustacean cardioactive peptide receptor): enables, IPI with CCAP PMID:12177421; IPI with CCAP PMID:12646179; IBA; ISM PMID:11381038
- CCHa1-R (CCHamide-1 receptor): enables, IDA PMID:21110953; IBA; IEA; ISM PMID:11381038
- CCHa2-R (CCHamide-2 receptor): enables, IDA PMID:21110953; IBA; IEA; ISM PMID:11381038
- CCKLR-17D1 (Cholecystokinin-like receptor at 17D1): enables, IPI with Dsk PMID:11846406; IPI with Dsk PMID:22885328; IBA; ISM PMID:11381038
- CCKLR-17D3 (Cholecystokinin-like receptor at 17D3): enables, IBA; ISM PMID:11381038
- CG13229 (uncharacterized protein): enables, ISM PMID:11381038
- CG13575 (uncharacterized protein): enables, IBA; ISM PMID:11381038
- CG13995 (uncharacterized protein): enables, IBA; ISM PMID:11381038
- CG30340 (uncharacterized protein): enables, IBA; ISM PMID:11381038
- CG32547 (uncharacterized protein): enables, IBA; ISM PMID:11381038
- CG33639 (uncharacterized protein): enables, ISM PMID:11381038
- CNMaR (CNMamide Receptor): enables, IDA PMID:24796791; ISM PMID:11381038
- CrzR (Corazonin receptor): enables, ISM PMID:11381038
- Dh31-R (Diuretic hormone 31 Receptor): enables, ISM PMID:11381038
- Dh44-R1 (Diuretic hormone 44 receptor 1): enables, ISM PMID:11381038
- Dh44-R2 (Diuretic hormone 44 receptor 2): enables, ISM PMID:11381038
- ETHR (ETHR): enables, ISM PMID:11381038
- FMRFaR (FMRFamide Receptor): enables, IPI with FMRFa PMID:12218185; IPI with FMRFa PMID:14555656; IBA; ISM PMID:11381038
- hec (hector): enables, ISM PMID:11381038
- Lgr1 (Leucine-rich repeat-containing G protein-coupled receptor 1): enables, ISM PMID:11381038
- Lgr3 (Leucine-rich repeat-containing G protein-coupled receptor 3): enables, ISM PMID:11381038
- Lgr4 (Leucine-rich repeat-containing G protein-coupled receptor 4): enables, ISM PMID:11381038
- Lkr (Leucokinin receptor): enables, ISM PMID:11381038
- MsR1 (Myosuppressin receptor 1): enables, ISM PMID:11381038
- MsR2 (Myosuppressin receptor 2): enables, ISM PMID:11381038
- NPFR (Neuropeptide F receptor): enables, IBA
- Pdfr (Pigment-dispersing factor receptor): enables, IPI with Pdf PMID:16242407; ISM PMID:11381038
- PK1-R (Pyrokinin 1 receptor): enables, IBA; ISM PMID:11381038
- PK2-R1 (Pyrokinin 2 receptor 1): enables, IBA; ISM PMID:11381038
- PK2-R2 (Pyrokinin 2 receptor 2): enables, IBA; ISM PMID:11381038
- Proc-R (Proctolin receptor): enables, IBA; ISM PMID:11381038
- rk (rickets): enables, IPI with Burs, Pburs PMID:15703293; ISM PMID:11381038
- RYa-R (RYamide receptor): enables, IBA; ISM PMID:11381038
- SIFaR (SIFamide receptor): enables, IPI with SIFa PMID:16378592; IMP (has input SIFa; part of male mating behavior) PMID:41035691; ISM PMID:11381038
- sNPF-R (short neuropeptide F receptor): enables, IPI with sNPF PMID:12887405; IBA; ISM PMID:11381038
- TkR86C (Tachykinin-like receptor at 86C): enables, IDA PMID:23980168; ISM PMID:11381038
- TkR99D (Tachykinin-like receptor at 99D): enables, ISM PMID:11381038
- TrissinR (Trissin receptor): enables, ISM PMID:11381038

Further genes annotated to more specific terms (1):
CG13579
